Organism: Arabidopsis thaliana
Source: Gene Ontology annotations
Aspect: biological process
Evidence codes: IEA electronic annotation; IGI genetic interaction

Genes annotated directly (4):
- ATXR5 (TRITHORAX-RELATED PROTEIN 5): acts upstream of or within, IGI with ATXR6 PMID:20631708 | involved in, IEA
- ATXR6 (TRITHORAX-RELATED PROTEIN 6): acts upstream of or within, IGI with ATXR5 PMID:20631708 | involved in, IEA
- PCNA1 (proliferating cellular nuclear antigen 1): involved in, IEA
- PCNA2 (proliferating cell nuclear antigen 2): involved in, IEA

Further genes annotated to more specific terms (58):
- DAR2 (DA1-related protein 2)
- KRP6 (KIP-related protein 6)
- ICK1 (Cyclin-dependent kinase inhibitor family protein)
- PTAC9 (plastid transcriptionally active 9)
- AT4G36860 (LIM domain-containing protein)
- KRP2 (KIP-related protein 2)
- OSB1 (Primosome PriB/single-strand DNA-binding protein)
- ATIM (timeless family protein)
- CDT1B (CDT1-like protein B)
- ICK5 (Cyclin-dependent kinase inhibitor family protein)
- AT1G08180 (cyclin-dependent kinase inhibitor)
- AT2G32710 (Cyclin-dependent kinase inhibitor family protein)
- GTL1 (GT-2-like 1)
- ABP1 (endoplasmic reticulum auxin binding protein 1)
- AT2G37610 (uncharacterized protein)
- AT1G51355 (cyclin-dependent kinase inhibitor SMR3-like protein)
- APC10 (anaphase promoting complex 10)
- AT5G52950 (LIM domain protein)
- CDKB1;1 (cyclin-dependent kinase B1;1)
- AT3G20898 (uncharacterized protein)
- ERMO2 (Sec23/Sec24 protein transport family protein)
- RRG (sporulation protein (DUF155))
- AT3G02820 (zinc knuckle (CCHC-type) family protein)
- AT5G40460 (cyclin-dependent kinase inhibitor SMR3-like protein)
- ABAP1 (ARMADILLO BTB protein 1)
- MYB100 (myb domain protein 100)
- MEE22 (maternal effect embryo arrest 22)
- AT3G18580 (Nucleic acid-binding, OB-fold-like protein)
- LGO (LOSS OF GIANT CELLS FROM ORGANS)
- AT1G60783 (cyclin-dependent kinase inhibitor SMR2-like protein)
- ICK6 (inhibitor/interactor with cyclin-dependent kinase)
- OSB3 (organellar single-stranded DNA binding protein 3)
- CDT1A (CDT1-like protein A)
- FLP (Duplicated homeodomain-like superfamily protein)
- AT1G63100 (GRAS family transcription factor)
- CCS52A2 (cell cycle switch protein 52 A2)
- SIM (cyclin-dependent protein kinase inhibitor)
- MYB22 (myb domain protein 22)
- SMT2 (sterol methyltransferase 2)
- DEK1 (calpain-type cysteine protease family)
- OSB4 (organellar single-stranded DNA binding protein 4)
- AT1G07500 (uncharacterized protein)
- MYB88 (myb domain protein 88)
- CR4 (crinkly4)
- HPY2 (RING/U-box superfamily protein)
- AT5G02220 (cyclin-dependent kinase inhibitor)
- CTC1 (conserved telomere maintenance component 1)
- MTSSB (mitochondrially targeted single-stranded DNA binding protein)
- RBR1 (retinoblastoma-related 1)
- CDKB1;2 (cyclin-dependent kinase B1;2)
- PRL (Minichromosome maintenance (MCM2/3/5) family protein)
- AT5G02420 (cyclin-dependent kinase inhibitor SMR3-like protein)
- ICK3 (Cyclin-dependent kinase inhibitor family protein)
- AT1G10690 (cyclin-dependent kinase inhibitor)
- MYB3R-4 (myb domain protein 3r-4)
- DA1 (DA1)
- DEL1 (DP-E2F-like 1)
- APC6 (anaphase promoting complex 6)

GO term: regulation of DNA replication
Any process that modulates the frequency, rate or extent of DNA replication.
Identifier: GO:0006275
Parent terms: is a regulation of DNA metabolic process
Regulates: regulates DNA replication
Child terms with annotated genes: negative regulation of DNA replication (10); positive regulation of DNA replication (19); regulation of DNA-templated DNA replication (51)
